CD19 -> JUN/ELK Signaling
Homo sapiens, Enrichr library Elsevier Pathway Collection

Set type: genes taking part in a curated pathway
Resource: http://www.transgene.ru/disease-pathways/

Genes (22):
BTK CD19 CD81 CR2 ELK1 ELK4 FOS ITPR1 JUN LYN MAP2K1 MAP2K2 MAPK1 MAPK3 MAPKAPK2 PLCG2 RAF1 RASGRF1 RASGRP1 SRF SYK VAV1
